RPL10
Homo sapiens, miEAA, miRTarBase mature

microRNAs (20):
hsa-let-7e-5p, hsa-miR-100-5p, hsa-miR-16-5p, hsa-miR-195-5p, hsa-miR-22-5p, hsa-miR-3138, hsa-miR-324-3p, hsa-miR-328-5p, hsa-miR-423-5p, hsa-miR-4477a, hsa-miR-4520-3p, hsa-miR-4710, hsa-miR-486-3p, hsa-miR-496, hsa-miR-504-5p, hsa-miR-505-5p, hsa-miR-6885-5p, hsa-miR-744-5p, hsa-miR-7855-5p, hsa-miR-8071
